PILARALISIB
Homo sapiens, Probes & Drugs

Targets (10):
- PIK3C3 (phosphatidylinositol 3-kinase catalytic subunit type 3): biochemical pActivity 5.16
- PIK3CA (phosphatidylinositol-4,5-bisphosphate 3-kinase catalytic subunit alpha): inhibitor; biochemical pActivity 7.41
- PIK3CB (phosphatidylinositol-4,5-bisphosphate 3-kinase catalytic subunit beta): inhibitor; biochemical pActivity 6.42
- PIK3CD (phosphatidylinositol-4,5-bisphosphate 3-kinase catalytic subunit delta): inhibitor; biochemical pActivity 7.64
- PIK3CG (phosphatidylinositol-4,5-bisphosphate 3-kinase catalytic subunit gamma): inhibitor, modulator; biochemical pActivity 7.54
- PIK3R1 (phosphoinositide-3-kinase regulatory subunit 1): inhibitor; drug target
- PIK3R2 (phosphoinositide-3-kinase regulatory subunit 2): inhibitor; drug target
- PIK3R3 (phosphoinositide-3-kinase regulatory subunit 3): inhibitor; drug target
- PIK3R5 (phosphoinositide-3-kinase regulatory subunit 5): inhibitor; drug target
- PRKDC (protein kinase, DNA-activated, catalytic subunit): biochemical pActivity 5.32
